Organism: Rattus norvegicus
Source: miEAA, miRWalk GO mature

microRNAs (1):
- rno-miR-290

microRNA set: GO0031253 cell projection membrane
